B4GALT2
Homo sapiens, miEAA, NPInter mature

microRNAs (27):
hsa-miR-106a-3p hsa-miR-1233-3p hsa-miR-125b-2-3p hsa-miR-1324 hsa-miR-136-3p hsa-miR-181a-3p hsa-miR-181b-5p hsa-miR-181c-3p hsa-miR-181d-5p hsa-miR-185-3p hsa-miR-1910-5p hsa-miR-1914-3p hsa-miR-19a-3p hsa-miR-19b-1-5p hsa-miR-2114-3p hsa-miR-221-3p hsa-miR-3128 hsa-miR-3183 hsa-miR-340-3p hsa-miR-4262 hsa-miR-4268 hsa-miR-4283 hsa-miR-4307 hsa-miR-634 hsa-miR-6835-3p
hsa-miR-769-3p hsa-miR-885-3p
